LN428
Homo sapiens, Harmonizome dataset Achilles Cell Line Gene Essentiality Profiles

Human glioblastoma cell line. (BRENDA Tissue and Enzyme Source Ontology, BTO_0002216)

Set type: cell line
Association: gene-cell line associations by sensitivity of cell line to gene knockdown
Measurement: relative cell proliferation

Increased fitness (184):
DHX58, COL7A1, STK17B, SORD, PRPH2, MAP3K8, CDKN1A, RAPSN, BDH2, LTBR, FKBP1A, GRINA, THADA, GFOD1, SEC22C, SMU1, DNMT1, MED12, YBX1, CDK9, HSD17B14, PAX9, HSPA4, ULBP1, SLC35A4,
ZSCAN5A, NOX4, HDAC1, GHSR, ATP8A2, DDAH1, FOXH1, U2AF1L4, ECI2, KDM3B, ABHD14A, CCND2, NMRAL1, CPA6, KCNIP4, BRMS1, ARPC1B, HSD17B2, CXCL11, SAFB, P3H1, ENSA, ZSCAN10, CCR1, PLAU,
TFCP2L1, SCO2, PRDM10, CCL24, RGN, CLEC4D, MXRA5, HNF1B, EZH2, PLA2G2A, MC3R, AEBP1, PDCL, ORM2, LRFN1, SLC29A3, NDUFB3, MBNL1, LRCH4, RNF181, ZNF460, PHB2, DIO2, DPRX, SUZ12,
CYP2A13, PDK2, ZNF236, EPB41L1, PPP2R2D, GYS1, AZIN1, HSPA2, LEPROT, SLC6A7, CD320, CD248, MAP7D1, PHKB, SOAT2, ATP2C2, PLXNA3, HCAR1, SIRT7, CLCN1, SOHLH1, ZNF689, UQCRC2, LUZP4, TRIM58,
SLC16A9, OR51V1, KAT5, SLC34A3, RRAGB, PPFIA2, SLC25A4, TRIM60, LDHB, ZBTB3, INPP5K, PBX1, RAB31, CXCR1, KIF20A, CTAGE1, SRSF7, DHX30, SLC13A1, CAP1, GAK, DCHS1, POU2F2, RAB6B, CLTA,
PLOD1, F9, GRIN3A, GPX5, CX3CR1, MCTP1, DDHD2, MYEF2, ALDH3B2, PON1, SEMA6D, ABCB1, RBMS1, PGLS, SLC18B1, SASH3, GNE, KCNE4, CXCR6, AHCYL1, MAPK9, ZNF500, YEATS4, INPP5D, NUB1,
CD151, NGB, ARRB1, CYP2A6, SLC19A3, ZNF275, RHBDD2, TOX2, CCNE2, HOXA9, CDK13, ARID1A, CPE, H2AC17, MTMR14, OGDH, TNFSF12, RGSL1, HNRNPA3, KRT13, ESX1, SLC2A11, FAM131B, PRKAB2, GFPT2,
POMC, HOXC10, TRIM62, TMEM33, CDA, TIPRL, RHEB, ZNF358, EHMT2

Decreased fitness (163):
AMDHD2, KNG1, DICER1, NTF3, SFSWAP, IFNA14, ITPR3, MID1, KCNH3, POLR2K, PPP1R14C, MTHFD1L, B3GNT2, ARID4A, ELAC1, DBN1, PQBP1, PRKY, CNGA2, CCDC12, MARF1, ALYREF, EFHC1, KCNJ6, CBLB,
CAMK1G, SORBS1, ARHGEF12, CPQ, FOXD2, P2RX4, LAMP2, PHKG1, KHDRBS2, MED20, ALDOA, SIN3A, BCAS2, EIF4A3, PLIN3, POLR2I, IL17A, SNU13, NR1I2, CACNA2D3, SGPP2, DUS3L, KRT19, KCNK4, OR51T1,
MNT, MOGAT1, BBOX1, KIF5A, POLR2G, GABBR2, DSCAM, OR5M1, QKI, EXOSC2, PDHA1, DYNLL1, HPR, EFEMP1, ZNF692, GUCA1A, DCTN4, TRA2A, TTC23, CSF1, PPID, LPP, PHKA1, SLC12A5, DCHS2,
USPL1, EXOSC8, PRDX3, RHCE, IFNA5, REG3A, TAS2R31, PCSK9, PHF5A, POLE2, PSMD12, TEAD3, RHOB, APOBEC3H, PSMA4, SLC39A7, NUP205, ELAVL1, PTPN11, URI1, ZNF621, HSPA1A, ZSCAN20, STX19, FOXK2,
ATP6V1B2, S1PR2, EPC1, H4C16, LGSN, SERPINA2, ZNF701, RANBP1, RABEP1, ZNF143, ARID3A, ZNF83, ZNF93, ZNF521, CCNT2, MBD2, PCDHGB3, LSM6, GNAI2, TXNRD1, PSMD9, SCNN1G, HTR4, EPHA6, ELL,
ADGRG5, PRSS35, SPARC, CASP5, OR4K17, IMMP2L, MICAL3, UGT2B4, PMF1-BGLAP, ECEL1, IFNA17, ZNF253, MED9, RBM39, ZNF41, DDX5, NDUFAB1, PKD2, TUBG1, HECTD1, FAM120A, NPM1, PSMD13, USP18, POLR2A,
CSF2RA, BCL2L2-PABPN1, USF2, PLOD3, RAB34, TFDP2, CDH20, NR3C2, TCF20, ARPC2, PLCB3, IFNA21, H2BW2
